# beta-alanine transport (GO:0001762)

Organism: Mus musculus
Source: miEAA, GO Annotations indirect mature

microRNAs (21):
mmu-miR-466a-5p mmu-miR-9-5p mmu-miR-297c-5p mmu-miR-30e-5p mmu-miR-1198-5p mmu-miR-466l-5p mmu-miR-136-5p mmu-miR-466k mmu-miR-297b-5p mmu-miR-1187 mmu-miR-466i-5p mmu-miR-466d-5p mmu-miR-425-5p mmu-miR-466p-5p mmu-miR-324-3p mmu-miR-149-5p mmu-miR-511-3p mmu-miR-675-3p mmu-miR-297a-5p mmu-miR-541-5p mmu-miR-466e-5p
